Gene list: Klippel-Trenaunay syndrome ORPHA:90308
Species: Homo sapiens
Database: Enrichr library Orphanet Augmented 2021
Set type: genes associated with a disease
Resource: http://www.orphadata.org/

Genes (101):
- DHX29 (DExH-box helicase 29)
- CHUK (component of inhibitor of nuclear factor kappa B kinase complex)
- TRIP11 (thyroid hormone receptor interactor 11)
- ZNF184 (zinc finger protein 184)
- CUL5 (cullin 5)
- EFCAB7 (EF-hand calcium binding domain 7)
- ZNF138 (zinc finger protein 138)
- VPS50 (VPS50 subunit of EARP/GARPII complex)
- CEP350 (centrosomal protein 350)
- TRMT1L (tRNA methyltransferase 1L)
- FANCM (FA complementation group M)
- KRIT1 (KRIT1 ankyrin repeat containing)
- CSNK1G3 (casein kinase 1 gamma 3)
- ZNF181 (zinc finger protein 181)
- ZNF92 (zinc finger protein 92)
- ZFP1 (ZFP1 zinc finger protein)
- RIF1 (replication timing regulatory factor 1)
- ANKRD26 (ankyrin repeat domain 26)
- DICER1 (dicer 1, ribonuclease III)
- DMXL1 (Dmx like 1)
- SMARCA5 (SNF2 related chromatin remodeling ATPase 5)
- GTF2A1 (general transcription factor IIA subunit 1)
- UFL1 (UFM1 specific ligase 1)
- SKIC3 (SKI3 subunit of superkiller complex)
- LIG4 (DNA ligase 4)
- BCLAF1 (BCL2 associated transcription factor 1)
- PBRM1 (polybromo 1)
- MSH3 (mutS homolog 3)
- KIF5B (kinesin family member 5B)
- UBE3A (ubiquitin protein ligase E3A)
- LTN1 (listerin E3 ubiquitin protein ligase 1)
- ATR (ATR checkpoint kinase)
- RFC1 (replication factor C subunit 1)
- RANBP2 (RAN binding protein 2)
- PDS5A (PDS5 cohesin associated factor A)
- RASA1 (RAS p21 protein activator 1)
- APC (APC regulator of Wnt signaling pathway)
- PARG (poly(ADP-ribose) glycohydrolase)
- ZNF782 (zinc finger protein 782)
- MBLAC2 (metallo-beta-lactamase domain containing 2)
- ZNF624 (zinc finger protein 624)
- RB1CC1 (RB1 inducible coiled-coil 1)
- LMBRD2 (LMBR1 domain containing 2)
- ZNF41 (zinc finger protein 41)
- BDP1 (BDP1 general transcription factor IIIB subunit)
- ZBTB6 (zinc finger and BTB domain containing 6)
- CASP8AP2 (caspase 8 associated protein 2)
- RAD17 (RAD17 checkpoint clamp loader component)
- RANBP6 (RAN binding protein 6)
- ZNF510 (zinc finger protein 510)
- TPR (translocated promoter region, nuclear basket protein)
- EEA1 (early endosome antigen 1)
- CAPN7 (calpain 7)
- VPS13A (vacuolar protein sorting 13 homolog A)
- AKAP11 (A-kinase anchoring protein 11)
- PHF3 (PHD finger protein 3)
- WRN (WRN RecQ like helicase)
- OPA1 (OPA1 mitochondrial dynamin like GTPase)
- CEP290 (centrosomal protein 290)
- TOP2B (DNA topoisomerase II beta)
- CARNMT1 (carnosine N-methyltransferase 1)
- OBI1 (ORC ubiquitin ligase 1)
- PMS2 (PMS1 homolog 2, mismatch repair system component)
- RBM27 (RNA binding motif protein 27)
- RABEP1 (rabaptin, RAB GTPase binding effector protein 1)
- ZBTB41 (zinc finger and BTB domain containing 41)
- YTHDC2 (YTH N6-methyladenosine RNA binding protein C2)
- RAD50 (RAD50 double strand break repair protein)
- AASDH (aminoadipate-semialdehyde dehydrogenase)
- ARMC1 (armadillo repeat containing 1)
- MIER3 (MIER family member 3)
- TRAPPC13 (trafficking protein particle complex subunit 13)
- ETAA1 (ETAA1 activator of ATR kinase)
- RBAK (RB associated KRAB zinc finger)
- TRUB1 (TruB pseudouridine synthase family member 1)
- APPL1 (adaptor protein, phosphotyrosine interacting with PH domain and leucine zipper 1)
- MANEA (mannosidase endo-alpha)
- ZNF644 (zinc finger protein 644)
- KIAA1586 (KIAA1586)
- EXOC5 (exocyst complex component 5)
- CEP120 (centrosomal protein 120)
- RB1 (RB transcriptional corepressor 1)
- ZNF148 (zinc finger protein 148)
- INTS2 (integrator complex subunit 2)
- WAPL (WAPL cohesin release factor)
- TRIM23 (tripartite motif containing 23)
- ZNF680 (zinc finger protein 680)
- RAB3GAP2 (RAB3 GTPase activating non-catalytic protein subunit 2)
- GPATCH11 (G-patch domain containing 11)
- AGGF1 (angiogenic factor with G-patch and FHA domains 1)
- SLC25A46 (solute carrier family 25 member 46)
- SMARCAD1 (SNF2 related chromatin remodeling ATPase with DExD box 1)
- ERCC6L2 (ERCC excision repair 6 like 2)
- PIBF1 (progesterone immunomodulatory binding factor 1)
- MTREX (Mtr4 exosome RNA helicase)
- SOCS4 (suppressor of cytokine signaling 4)
- ATRX (ATRX chromatin remodeler)
- IBTK (inhibitor of Bruton tyrosine kinase)
- SMC3 (structural maintenance of chromosomes 3)
- PDIK1L (PDLIM1 interacting kinase 1 like)
- TASOR (transcription activation suppressor)
